Gene list: eosinophil - Bone Marrow
Species: Homo sapiens
Database: Enrichr library HuBMAP ASCTplusB augmented 2022
Set type: marker genes of a cell type
Resource: https://hubmapconsortium.github.io/ccf-asct-reporter/

Genes (103):
ACSM1 PRTN3 PIK3R6 CRACD CLEC5A CLEC4D COL23A1 NFAM1 GATA1 P2RY2 ADGRG3 SIRPB2 HPGDS APOBR ENPP3 RHAG ELANE CEBPE AZU1 MCEMP1 FCGR1A GPR174 CLEC12A TRGC2 RAB44
RNASE3 VSTM1 CLEC12B AC006116.22 TRGC1 S100A9 CYBB ALAS2 SLC24A3 S100A8 SUCNR1 KEL OSM SLCO4C1 MS4A3 NKG7 PLPPR3 IL5RA IL33R PRG2 MPO AC004381.8 CEACAM6 ANKRD18A GATA2
MS4A2 SIGLEC5 STAR CTSG MLC1 F13A1 GRIK5 MNDA ITGAM SLC18A2 STAB1 PROK2 LPO FYB1 CSTA CPA3 TPSAB1 ACRBP ITGA2B AFF2 TPSB2 S100P DMTN GPR141 CST7
CLC NTRK1 EPX GFI1 HBA1 HP BPI HAL P2RY1 MBOAT1 GRAP2 HDC SLC27A2 TESC SLC45A3 SERPINB10 RETN KCNK5 C3AR1 CLEC1B PRRT4 TCN1 EMID1 RNASE2 RP11-872D17.8
OR2W3 LGALS12 SPTA1
